Organism: Homo sapiens
Source: miEAA, GO Annotations indirect mature

microRNAs (902):
hsa-let-7b-5p, hsa-let-7e-5p, hsa-miR-1-3p, hsa-miR-100-5p, hsa-miR-103a-3p, hsa-miR-103b, hsa-miR-106a-5p, hsa-miR-106b-5p, hsa-miR-107, hsa-miR-1184, hsa-miR-1199-5p, hsa-miR-1205, hsa-miR-1207-3p, hsa-miR-1207-5p, hsa-miR-122-5p, hsa-miR-1224-3p, hsa-miR-1226-5p, hsa-miR-1227-3p, hsa-miR-1228-3p, hsa-miR-124-3p, hsa-miR-124-5p, hsa-miR-1245a, hsa-miR-1247-3p, hsa-miR-1252-3p, hsa-miR-125a-3p,
hsa-miR-125b-2-3p, hsa-miR-126-3p, hsa-miR-1260a, hsa-miR-1260b, hsa-miR-1261, hsa-miR-1266-3p, hsa-miR-1267, hsa-miR-1268a, hsa-miR-1268b, hsa-miR-1271-3p, hsa-miR-1271-5p, hsa-miR-1273h-3p, hsa-miR-1273h-5p, hsa-miR-1275, hsa-miR-1276, hsa-miR-1277-5p, hsa-miR-128-3p, hsa-miR-1281, hsa-miR-1283, hsa-miR-1285-3p, hsa-miR-1289, hsa-miR-129-5p, hsa-miR-1292-3p, hsa-miR-1293, hsa-miR-1296-3p,
hsa-miR-1303, hsa-miR-1304-3p, hsa-miR-1304-5p, hsa-miR-1307-3p, hsa-miR-130b-3p, hsa-miR-130b-5p, hsa-miR-132-3p, hsa-miR-1321, hsa-miR-1323, hsa-miR-133a-3p, hsa-miR-134-3p, hsa-miR-134-5p, hsa-miR-1343-3p, hsa-miR-1343-5p, hsa-miR-138-2-3p, hsa-miR-138-5p, hsa-miR-139-3p, hsa-miR-142-3p, hsa-miR-142-5p, hsa-miR-143-3p, hsa-miR-143-5p, hsa-miR-145-3p, hsa-miR-145-5p, hsa-miR-1468-3p, hsa-miR-147a,
hsa-miR-148a-3p, hsa-miR-148b-3p, hsa-miR-149-3p, hsa-miR-149-5p, hsa-miR-150-5p, hsa-miR-155-5p, hsa-miR-15a-5p, hsa-miR-15b-5p, hsa-miR-16-5p, hsa-miR-17-3p, hsa-miR-17-5p, hsa-miR-181d-5p, hsa-miR-182-3p, hsa-miR-182-5p, hsa-miR-1827, hsa-miR-185-5p, hsa-miR-186-3p, hsa-miR-188-3p, hsa-miR-18a-3p, hsa-miR-18a-5p, hsa-miR-18b-5p, hsa-miR-1909-3p, hsa-miR-1909-5p, hsa-miR-190a-3p, hsa-miR-1910-3p,
hsa-miR-1915-3p, hsa-miR-1915-5p, hsa-miR-192-5p, hsa-miR-193b-3p, hsa-miR-194-3p, hsa-miR-195-5p, hsa-miR-196a-3p, hsa-miR-196a-5p, hsa-miR-196b-5p, hsa-miR-197-3p, hsa-miR-1976, hsa-miR-19a-3p, hsa-miR-19b-3p, hsa-miR-200a-5p, hsa-miR-200b-5p, hsa-miR-203a-3p, hsa-miR-203a-5p, hsa-miR-203b-3p, hsa-miR-204-3p, hsa-miR-205-3p, hsa-miR-205-5p, hsa-miR-2054, hsa-miR-206, hsa-miR-208a-3p, hsa-miR-208b-3p,
hsa-miR-20a-5p, hsa-miR-20b-5p, hsa-miR-21-5p, hsa-miR-210-5p, hsa-miR-2110, hsa-miR-2116-3p, hsa-miR-212-3p, hsa-miR-212-5p, hsa-miR-214-3p, hsa-miR-215-5p, hsa-miR-216a-5p, hsa-miR-216b-3p, hsa-miR-218-5p, hsa-miR-219b-3p, hsa-miR-222-3p, hsa-miR-223-3p, hsa-miR-223-5p, hsa-miR-224-3p, hsa-miR-2276-3p, hsa-miR-2276-5p, hsa-miR-2277-5p, hsa-miR-2355-5p, hsa-miR-23a-3p, hsa-miR-24-3p, hsa-miR-25-3p,
hsa-miR-26a-5p, hsa-miR-26b-5p, hsa-miR-27a-3p, hsa-miR-27b-3p, hsa-miR-2861, hsa-miR-297, hsa-miR-29a-3p, hsa-miR-29b-3p, hsa-miR-29c-3p, hsa-miR-301a-5p, hsa-miR-301b-5p, hsa-miR-302a-3p, hsa-miR-302b-3p, hsa-miR-302c-3p, hsa-miR-302d-3p, hsa-miR-302e, hsa-miR-302f, hsa-miR-3074-3p, hsa-miR-3074-5p, hsa-miR-30a-5p, hsa-miR-30b-3p, hsa-miR-30b-5p, hsa-miR-30c-1-3p, hsa-miR-30c-2-3p, hsa-miR-30c-5p,
hsa-miR-30d-5p, hsa-miR-30e-5p, hsa-miR-3116, hsa-miR-3118, hsa-miR-3119, hsa-miR-3120-3p, hsa-miR-3121-3p, hsa-miR-3122, hsa-miR-3126-5p, hsa-miR-3127-3p, hsa-miR-3129-3p, hsa-miR-3130-3p, hsa-miR-3135b, hsa-miR-3136-3p, hsa-miR-3148, hsa-miR-3150a-3p, hsa-miR-3150a-5p, hsa-miR-3150b-3p, hsa-miR-3150b-5p, hsa-miR-3151-5p, hsa-miR-3153, hsa-miR-3154, hsa-miR-3155a, hsa-miR-3155b, hsa-miR-3156-3p,
hsa-miR-3157-3p, hsa-miR-3157-5p, hsa-miR-3158-5p, hsa-miR-3162-3p, hsa-miR-3163, hsa-miR-3165, hsa-miR-3166, hsa-miR-3173-3p, hsa-miR-3175, hsa-miR-3177-5p, hsa-miR-3178, hsa-miR-3179, hsa-miR-3180, hsa-miR-3180-3p, hsa-miR-3180-5p, hsa-miR-3183, hsa-miR-3185, hsa-miR-3187-3p, hsa-miR-3187-5p, hsa-miR-3189-3p, hsa-miR-3194-3p, hsa-miR-3196, hsa-miR-3198, hsa-miR-3199, hsa-miR-32-3p,
hsa-miR-32-5p, hsa-miR-3200-5p, hsa-miR-3201, hsa-miR-3202, hsa-miR-320a-3p, hsa-miR-320b, hsa-miR-320c, hsa-miR-320d, hsa-miR-323a-5p, hsa-miR-328-5p, hsa-miR-329-3p, hsa-miR-331-3p, hsa-miR-331-5p, hsa-miR-335-5p, hsa-miR-33a-3p, hsa-miR-340-5p, hsa-miR-342-5p, hsa-miR-345-5p, hsa-miR-34a-5p, hsa-miR-34b-3p, hsa-miR-34c-3p, hsa-miR-3606-3p, hsa-miR-361-3p, hsa-miR-3614-5p, hsa-miR-3616-5p,
hsa-miR-3619-5p, hsa-miR-362-3p, hsa-miR-3622a-3p, hsa-miR-3622b-3p, hsa-miR-363-3p, hsa-miR-363-5p, hsa-miR-3646, hsa-miR-3650, hsa-miR-3652, hsa-miR-365a-5p, hsa-miR-365b-5p, hsa-miR-3660, hsa-miR-3662, hsa-miR-3663-5p, hsa-miR-3667-5p, hsa-miR-367-3p, hsa-miR-367-5p, hsa-miR-3672, hsa-miR-3674, hsa-miR-3675-5p, hsa-miR-3679-3p, hsa-miR-3680-5p, hsa-miR-3681-5p, hsa-miR-3689a-3p, hsa-miR-3689b-3p,
hsa-miR-3689c, hsa-miR-3714, hsa-miR-371a-5p, hsa-miR-371b-5p, hsa-miR-372-3p, hsa-miR-372-5p, hsa-miR-373-3p, hsa-miR-373-5p, hsa-miR-374a-5p, hsa-miR-374b-5p, hsa-miR-375-3p, hsa-miR-377-3p, hsa-miR-377-5p, hsa-miR-378a-5p, hsa-miR-383-3p, hsa-miR-383-5p, hsa-miR-3907, hsa-miR-3910, hsa-miR-3911, hsa-miR-3912-3p, hsa-miR-3913-5p, hsa-miR-3915, hsa-miR-3924, hsa-miR-3926, hsa-miR-3927-3p,
hsa-miR-3928-3p, hsa-miR-3934-5p, hsa-miR-3936, hsa-miR-3937, hsa-miR-3940-5p, hsa-miR-3941, hsa-miR-3942-5p, hsa-miR-3977, hsa-miR-409-3p, hsa-miR-410-3p, hsa-miR-411-5p, hsa-miR-423-3p, hsa-miR-423-5p, hsa-miR-424-5p, hsa-miR-4252, hsa-miR-4254, hsa-miR-4256, hsa-miR-4258, hsa-miR-4260, hsa-miR-4265, hsa-miR-4270, hsa-miR-4271, hsa-miR-4279, hsa-miR-4280, hsa-miR-4282,
hsa-miR-4284, hsa-miR-4290, hsa-miR-4293, hsa-miR-4294, hsa-miR-4296, hsa-miR-4303, hsa-miR-4306, hsa-miR-4307, hsa-miR-4309, hsa-miR-432-3p, hsa-miR-4322, hsa-miR-4324, hsa-miR-4325, hsa-miR-4328, hsa-miR-4422, hsa-miR-4423-5p, hsa-miR-4428, hsa-miR-4429, hsa-miR-4430, hsa-miR-4432, hsa-miR-4433b-3p, hsa-miR-4434, hsa-miR-4435, hsa-miR-4436b-3p, hsa-miR-4437,
hsa-miR-4438, hsa-miR-4441, hsa-miR-4446-3p, hsa-miR-4446-5p, hsa-miR-4447, hsa-miR-4455, hsa-miR-4457, hsa-miR-4469, hsa-miR-4472, hsa-miR-4476, hsa-miR-448, hsa-miR-4483, hsa-miR-4485-5p, hsa-miR-4487, hsa-miR-4489, hsa-miR-4496, hsa-miR-4503, hsa-miR-4507, hsa-miR-450a-1-3p, hsa-miR-450a-2-3p, hsa-miR-4510, hsa-miR-4512, hsa-miR-4514, hsa-miR-4516, hsa-miR-451b,
hsa-miR-4523, hsa-miR-4524a-3p, hsa-miR-4524a-5p, hsa-miR-4524b-5p, hsa-miR-4525, hsa-miR-4526, hsa-miR-4528, hsa-miR-4533, hsa-miR-4534, hsa-miR-4536-5p, hsa-miR-455-3p, hsa-miR-4632-5p, hsa-miR-4635, hsa-miR-4637, hsa-miR-4638-5p, hsa-miR-4639-3p, hsa-miR-4641, hsa-miR-4644, hsa-miR-4646-5p, hsa-miR-4651, hsa-miR-4652-3p, hsa-miR-4653-3p, hsa-miR-4654, hsa-miR-4655-5p, hsa-miR-4659a-3p,
hsa-miR-4659b-3p, hsa-miR-4664-5p, hsa-miR-4665-5p, hsa-miR-4666a-5p, hsa-miR-4668-3p, hsa-miR-4668-5p, hsa-miR-4674, hsa-miR-4680-5p, hsa-miR-4683, hsa-miR-4690-3p, hsa-miR-4692, hsa-miR-4695-3p, hsa-miR-4696, hsa-miR-4698, hsa-miR-4699-3p, hsa-miR-4701-5p, hsa-miR-4703-3p, hsa-miR-4703-5p, hsa-miR-4706, hsa-miR-4707-3p, hsa-miR-4707-5p, hsa-miR-4708-5p, hsa-miR-4715-3p, hsa-miR-4716-3p, hsa-miR-4716-5p,
hsa-miR-4721, hsa-miR-4722-3p, hsa-miR-4722-5p, hsa-miR-4723-3p, hsa-miR-4723-5p, hsa-miR-4724-3p, hsa-miR-4725-3p, hsa-miR-4726-3p, hsa-miR-4728-5p, hsa-miR-4731-5p, hsa-miR-4732-5p, hsa-miR-4734, hsa-miR-4735-3p, hsa-miR-4736, hsa-miR-4739, hsa-miR-4742-5p, hsa-miR-4743-5p, hsa-miR-4747-5p, hsa-miR-4749-5p, hsa-miR-4753-3p, hsa-miR-4755-3p, hsa-miR-4755-5p, hsa-miR-4756-5p, hsa-miR-4760-3p, hsa-miR-4760-5p,
hsa-miR-4762-3p, hsa-miR-4763-3p, hsa-miR-4766-5p, hsa-miR-4767, hsa-miR-4768-3p, hsa-miR-4768-5p, hsa-miR-4769-5p, hsa-miR-4770, hsa-miR-4771, hsa-miR-4772-3p, hsa-miR-4779, hsa-miR-4781-3p, hsa-miR-4784, hsa-miR-4786-5p, hsa-miR-4787-5p, hsa-miR-4789-3p, hsa-miR-4789-5p, hsa-miR-4790-3p, hsa-miR-4791, hsa-miR-4793-3p, hsa-miR-4793-5p, hsa-miR-4797-5p, hsa-miR-4798-5p, hsa-miR-483-3p, hsa-miR-483-5p,
hsa-miR-484, hsa-miR-485-5p, hsa-miR-486-3p, hsa-miR-488-3p, hsa-miR-488-5p, hsa-miR-491-3p, hsa-miR-491-5p, hsa-miR-493-5p, hsa-miR-497-5p, hsa-miR-498-5p, hsa-miR-4999-3p, hsa-miR-499a-5p, hsa-miR-5001-3p, hsa-miR-5002-5p, hsa-miR-5004-3p, hsa-miR-5006-3p, hsa-miR-5007-3p, hsa-miR-5007-5p, hsa-miR-5009-3p, hsa-miR-500b-3p, hsa-miR-501-3p, hsa-miR-5010-3p, hsa-miR-5010-5p, hsa-miR-5011-5p, hsa-miR-502-3p,
hsa-miR-503-5p, hsa-miR-504-3p, hsa-miR-505-5p, hsa-miR-506-3p, hsa-miR-508-5p, hsa-miR-5087, hsa-miR-5089-5p, hsa-miR-510-3p, hsa-miR-511-3p, hsa-miR-512-3p, hsa-miR-513a-3p, hsa-miR-513b-5p, hsa-miR-513c-3p, hsa-miR-513c-5p, hsa-miR-514b-5p, hsa-miR-515-5p, hsa-miR-5189-5p, hsa-miR-518a-5p, hsa-miR-5192, hsa-miR-5193, hsa-miR-5195-3p, hsa-miR-5195-5p, hsa-miR-5196-3p, hsa-miR-5196-5p, hsa-miR-5197-3p,
hsa-miR-5197-5p, hsa-miR-519a-3p, hsa-miR-519b-3p, hsa-miR-519c-3p, hsa-miR-519d-3p, hsa-miR-519d-5p, hsa-miR-519e-5p, hsa-miR-520a-3p, hsa-miR-520a-5p, hsa-miR-520b-3p, hsa-miR-520c-3p, hsa-miR-520d-3p, hsa-miR-520e-3p, hsa-miR-520f-3p, hsa-miR-520g-3p, hsa-miR-520h, hsa-miR-522-3p, hsa-miR-525-5p, hsa-miR-526b-3p, hsa-miR-526b-5p, hsa-miR-527, hsa-miR-539-5p, hsa-miR-541-3p, hsa-miR-542-3p, hsa-miR-544a,
hsa-miR-548a-3p, hsa-miR-548ac, hsa-miR-548ae-3p, hsa-miR-548ag, hsa-miR-548ah-3p, hsa-miR-548ai, hsa-miR-548aj-3p, hsa-miR-548aj-5p, hsa-miR-548am-3p, hsa-miR-548an, hsa-miR-548ao-3p, hsa-miR-548aq-3p, hsa-miR-548ar-3p, hsa-miR-548at-5p, hsa-miR-548av-5p, hsa-miR-548aw, hsa-miR-548az-3p, hsa-miR-548az-5p, hsa-miR-548ba, hsa-miR-548bb-3p, hsa-miR-548c-3p, hsa-miR-548d-3p, hsa-miR-548e-3p, hsa-miR-548e-5p, hsa-miR-548f-3p,
hsa-miR-548f-5p, hsa-miR-548g-5p, hsa-miR-548h-3p, hsa-miR-548j-3p, hsa-miR-548k, hsa-miR-548m, hsa-miR-548n, hsa-miR-548o-3p, hsa-miR-548s, hsa-miR-548t-5p, hsa-miR-548x-3p, hsa-miR-548x-5p, hsa-miR-548z, hsa-miR-550a-3-5p, hsa-miR-550a-5p, hsa-miR-551b-5p, hsa-miR-552-5p, hsa-miR-556-3p, hsa-miR-5571-5p, hsa-miR-5572, hsa-miR-558, hsa-miR-5582-3p, hsa-miR-5583-5p, hsa-miR-5586-3p, hsa-miR-5587-3p,
hsa-miR-5587-5p, hsa-miR-5589-3p, hsa-miR-5589-5p, hsa-miR-5590-3p, hsa-miR-561-3p, hsa-miR-564, hsa-miR-567, hsa-miR-5680, hsa-miR-5681a, hsa-miR-5681b, hsa-miR-5685, hsa-miR-5691, hsa-miR-5692a, hsa-miR-5693, hsa-miR-5694, hsa-miR-5695, hsa-miR-5698, hsa-miR-570-5p, hsa-miR-5703, hsa-miR-573, hsa-miR-574-5p, hsa-miR-577, hsa-miR-5787, hsa-miR-583, hsa-miR-584-3p,
hsa-miR-586, hsa-miR-587, hsa-miR-588, hsa-miR-591, hsa-miR-593-3p, hsa-miR-595, hsa-miR-598-3p, hsa-miR-599, hsa-miR-603, hsa-miR-6073, hsa-miR-608, hsa-miR-6081, hsa-miR-6086, hsa-miR-6088, hsa-miR-6090, hsa-miR-612, hsa-miR-6124, hsa-miR-6127, hsa-miR-6129, hsa-miR-613, hsa-miR-6130, hsa-miR-6131, hsa-miR-6132, hsa-miR-6133, hsa-miR-6134,
hsa-miR-614, hsa-miR-615-3p, hsa-miR-616-5p, hsa-miR-6165, hsa-miR-619-5p, hsa-miR-624-3p, hsa-miR-625-5p, hsa-miR-629-5p, hsa-miR-636, hsa-miR-640, hsa-miR-642a-3p, hsa-miR-642a-5p, hsa-miR-642b-3p, hsa-miR-644a, hsa-miR-646, hsa-miR-648, hsa-miR-6499-3p, hsa-miR-6501-3p, hsa-miR-6501-5p, hsa-miR-6502-3p, hsa-miR-6504-3p, hsa-miR-6505-5p, hsa-miR-6506-5p, hsa-miR-6509-5p, hsa-miR-651-3p,
hsa-miR-6510-5p, hsa-miR-6511a-5p, hsa-miR-6512-3p, hsa-miR-6513-3p, hsa-miR-6513-5p, hsa-miR-6514-5p, hsa-miR-6516-5p, hsa-miR-654-5p, hsa-miR-656-3p, hsa-miR-660-3p, hsa-miR-661, hsa-miR-664a-3p, hsa-miR-665, hsa-miR-6716-5p, hsa-miR-6719-3p, hsa-miR-6720-5p, hsa-miR-6721-5p, hsa-miR-6722-3p, hsa-miR-6727-3p, hsa-miR-6727-5p, hsa-miR-6728-3p, hsa-miR-6730-3p, hsa-miR-6730-5p, hsa-miR-6731-5p, hsa-miR-6732-5p,
hsa-miR-6733-5p, hsa-miR-6734-5p, hsa-miR-6735-5p, hsa-miR-6736-3p, hsa-miR-6738-3p, hsa-miR-6739-5p, hsa-miR-6741-3p, hsa-miR-6742-3p, hsa-miR-6742-5p, hsa-miR-6743-3p, hsa-miR-6745, hsa-miR-6746-5p, hsa-miR-6747-3p, hsa-miR-6749-3p, hsa-miR-6751-3p, hsa-miR-6752-3p, hsa-miR-6752-5p, hsa-miR-6754-5p, hsa-miR-6755-5p, hsa-miR-6756-3p, hsa-miR-6756-5p, hsa-miR-6760-5p, hsa-miR-6762-5p, hsa-miR-6763-3p, hsa-miR-6763-5p,
hsa-miR-6764-5p, hsa-miR-6765-3p, hsa-miR-6765-5p, hsa-miR-6766-5p, hsa-miR-6769a-5p, hsa-miR-6769b-3p, hsa-miR-6769b-5p, hsa-miR-6770-5p, hsa-miR-6771-5p, hsa-miR-6773-3p, hsa-miR-6776-5p, hsa-miR-6777-3p, hsa-miR-6777-5p, hsa-miR-6778-3p, hsa-miR-6779-3p, hsa-miR-6779-5p, hsa-miR-6780a-5p, hsa-miR-6780b-3p, hsa-miR-6780b-5p, hsa-miR-6782-5p, hsa-miR-6783-3p, hsa-miR-6783-5p, hsa-miR-6785-5p, hsa-miR-6787-3p, hsa-miR-6788-5p,
hsa-miR-6790-3p, hsa-miR-6791-3p, hsa-miR-6792-5p, hsa-miR-6794-5p, hsa-miR-6795-3p, hsa-miR-6795-5p, hsa-miR-6796-3p, hsa-miR-6796-5p, hsa-miR-6799-5p, hsa-miR-6801-3p, hsa-miR-6801-5p, hsa-miR-6804-5p, hsa-miR-6805-3p, hsa-miR-6805-5p, hsa-miR-6807-5p, hsa-miR-6808-5p, hsa-miR-6809-3p, hsa-miR-6810-3p, hsa-miR-6810-5p, hsa-miR-6816-5p, hsa-miR-6817-3p, hsa-miR-6818-5p, hsa-miR-6821-3p, hsa-miR-6824-5p, hsa-miR-6825-5p,
hsa-miR-6826-3p, hsa-miR-6828-3p, hsa-miR-6829-3p, hsa-miR-6829-5p, hsa-miR-6830-5p, hsa-miR-6831-3p, hsa-miR-6831-5p, hsa-miR-6832-5p, hsa-miR-6833-3p, hsa-miR-6834-5p, hsa-miR-6836-3p, hsa-miR-6836-5p, hsa-miR-6838-5p, hsa-miR-6839-3p, hsa-miR-6840-3p, hsa-miR-6841-3p, hsa-miR-6842-5p, hsa-miR-6843-3p, hsa-miR-6845-5p, hsa-miR-6848-3p, hsa-miR-6849-3p, hsa-miR-6849-5p, hsa-miR-6852-5p, hsa-miR-6857-5p, hsa-miR-6860,
hsa-miR-6864-3p, hsa-miR-6864-5p, hsa-miR-6867-5p, hsa-miR-6870-3p, hsa-miR-6870-5p, hsa-miR-6873-3p, hsa-miR-6873-5p, hsa-miR-6875-3p, hsa-miR-6875-5p, hsa-miR-6876-5p, hsa-miR-6878-5p, hsa-miR-6879-3p, hsa-miR-6879-5p, hsa-miR-6880-5p, hsa-miR-6881-5p, hsa-miR-6883-3p, hsa-miR-6883-5p, hsa-miR-6885-5p, hsa-miR-6887-3p, hsa-miR-6887-5p, hsa-miR-6888-5p, hsa-miR-6889-3p, hsa-miR-6889-5p, hsa-miR-6890-3p, hsa-miR-6890-5p,
hsa-miR-6891-5p, hsa-miR-6892-3p, hsa-miR-6893-5p, hsa-miR-7-1-3p, hsa-miR-7-5p, hsa-miR-7106-5p, hsa-miR-7108-3p, hsa-miR-7109-5p, hsa-miR-7110-3p, hsa-miR-7110-5p, hsa-miR-7111-5p, hsa-miR-7150, hsa-miR-7151-3p, hsa-miR-7152-5p, hsa-miR-7153-3p, hsa-miR-7155-3p, hsa-miR-7158-3p, hsa-miR-7158-5p, hsa-miR-744-3p, hsa-miR-744-5p, hsa-miR-7515, hsa-miR-760, hsa-miR-761, hsa-miR-764, hsa-miR-765,
hsa-miR-766-3p, hsa-miR-766-5p, hsa-miR-767-3p, hsa-miR-769-3p, hsa-miR-769-5p, hsa-miR-7703, hsa-miR-7843-5p, hsa-miR-7845-5p, hsa-miR-7849-3p, hsa-miR-7850-5p, hsa-miR-7852-3p, hsa-miR-7977, hsa-miR-7978, hsa-miR-8052, hsa-miR-8054, hsa-miR-8055, hsa-miR-8057, hsa-miR-8061, hsa-miR-8062, hsa-miR-8068, hsa-miR-8071, hsa-miR-8079, hsa-miR-8080, hsa-miR-8082, hsa-miR-8085,
hsa-miR-8086, hsa-miR-8485, hsa-miR-873-5p, hsa-miR-874-3p, hsa-miR-874-5p, hsa-miR-876-3p, hsa-miR-877-3p, hsa-miR-885-3p, hsa-miR-885-5p, hsa-miR-887-5p, hsa-miR-889-3p, hsa-miR-9-5p, hsa-miR-92a-2-5p, hsa-miR-92a-3p, hsa-miR-92b-3p, hsa-miR-93-3p, hsa-miR-93-5p, hsa-miR-939-3p, hsa-miR-939-5p, hsa-miR-940, hsa-miR-941, hsa-miR-942-5p, hsa-miR-944, hsa-miR-9500, hsa-miR-96-5p,
hsa-miR-98-5p, hsa-miR-99b-3p

microRNA set: phosphatidylinositol-4,5-bisphosphate binding (GO:0005546)
